Organism: Homo sapiens
Source: Gene Ontology annotations
Aspect: molecular function
Evidence codes: IBA biological aspect of ancestor; IDA direct assay; IEA electronic annotation; IMP mutant phenotype; ISS sequence or structural similarity; TAS traceable author statement

Genes annotated directly (18):
- ATXN3 (ataxin 3): enables, IDA PMID:22970133
- DESI2 (desumoylating isopeptidase 2): enables, IMP PMID:28483520
- MINDY1: enables, IDA PMID:27292798; IEA; IBA
- MINDY2: enables, IDA PMID:27292798; IEA; IBA
- MINDY3: enables, IDA PMID:27292798; IEA; IBA
- MINDY4: enables, IEA; IBA
- MINDY4B (MINDY family member 4B): enables, IEA; IBA
- OTUD5: enables, IDA PMID:22245969; IMP PMID:33523931
- OTUD7B: enables, IDA PMID:21097510; TAS
- USP13 (ubiquitin specific peptidase 13): enables, IMP (has input UBL4A; part of positive regulation of ERAD pathway) PMID:24424410
- USP15 (ubiquitin specific peptidase 15): enables, IDA PMID:24399297; IDA (part of protein deubiquitination; has input MDM2) PMID:32101751
- USP26 (ubiquitin specific peptidase 26): enables, IDA (has input CBX4; has input CBX6) PMID:28839133
- USP27X (ubiquitin specific peptidase 27 X-linked): enables, ISS; IEA
- USP36 (ubiquitin specific peptidase 36): enables, IDA (has input CEP63; part of protein stabilization) PMID:35989368
- USP7 (ubiquitin specific peptidase 7): enables, IDA PMID:25944111
- USP8 (ubiquitin specific peptidase 8): enables, IDA PMID:16520378
- USP9X (ubiquitin specific peptidase 9 X-linked): enables, IDA PMID:25944111; IDA PMID:30914461; IDA (has input ALKBH5; part of protein stabilization) PMID:37454738
- YOD1: enables, IDA (has input ZNF746) PMID:21376232

GO term: K48-linked deubiquitinase activity
Hydrolysis of a ubiquitin unit from a ubiquitinated protein linked via the Lys48 residue of ubiquitin.
Identifier: GO:1990380
Synonyms: K48-specific deubiquitinase activity; K48-specific deubiquitinating activity; Lys48-specific deubiquitinase activity
Parent terms: is a deubiquitinase activity
